PRKAG1 (Homo sapiens): relations recorded in curated interaction databases

PRKAG1 interacts with ACACA (BioGRID) [PMID 18480843]; ADAM12 (BioGRID) [PMID 31900314]; AGL (IntAct/BioGRID) [PMID 32707033]; AHCY (IntAct) [PMID 28877994]; AHSA2P (BioGRID) [PMID 31900314]; AMOT (DIP) [PMID 25751139]; AMOTL1 (DIP) [PMID 25751139]; AMOTL2 (DIP) [PMID 25751139]; AP1S3 (IntAct/BioGRID) [PMID 21988832]; AR (BioGRID) [PMID 32814769]; ASB18 (BioGRID) [PMID 31900314]; ATP2B3 (IntAct/BioGRID) [PMID 26186194, 28514442, 33961781]; ATP6V1A (BioGRID) [PMID 35831314]; ATP6V1B2 (BioGRID) [PMID 35831314]; AXIN1 (BioGRID) [PMID 31983282]; BABAM1 (IntAct/BioGRID) [PMID 19615732]; BTF3 (BioGRID) [PMID 24981860]; C1orf94 (IntAct/BioGRID) [PMID 25416956]; CAMK2D (IntAct/BioGRID) [PMID 32707033]; CAMKK2 (IntAct/BioGRID) [PMID 20562859, 33961781]; CASP6 (IntAct) [PMID 32814053]; CBS (IntAct/BioGRID) [PMID 25416956]; CCDC85C (DIP) [PMID 25751139]; CCKBR (IntAct/BioGRID) [PMID 28514442, 33961781]; CCNF (BioGRID) [PMID 36114006].
PRKAG1 interacts with CDC37 (HPRD) [PMID 16306228]; CFAP46 (BioGRID) [PMID 31900314]; CFTR (IntAct) [PMID 27092946, 36012204]; CRBN (BioGRID) [PMID 32333926]; CTDSP1 (BioGRID) [PMID 33961781]; CTTN (IntAct) [PMID 28877994]; CUL3 (BioGRID) [PMID 35563538]; CUTA (IntAct/BioGRID) [PMID 28514442, 33961781]; D2HGDH (BioGRID) [PMID 33961781]; DCLRE1C (IntAct/BioGRID) [PMID 26186194, 28514442, 31900314, 33961781]; DSC3 (IntAct/BioGRID) [PMID 32707033]; ECM1 (IntAct/BioGRID) [PMID 32707033]; EFTUD2 (BioGRID) [PMID 28515276]; EGFR (BioGRID) [PMID 24797263]; EIF3G (IntAct/BioGRID) [PMID 21516116]; ENTR1 (BioGRID) [PMID 31900314]; FAS (BioGRID) [PMID 26186194]; FBXW7 (BioGRID) [PMID 33658012]; FKBP4 (IntAct/BioGRID) [PMID 20562859]; FLCN (IntAct/DIP) [PMID 17028174]; FNIP1 (IntAct/DIP/BioGRID) [PMID 17028174, 18403135]; FNIP2 (IntAct) [PMID 18403135]; GABARAP (IntAct) [PMID 20562859]; GDPD3 (IntAct/BioGRID) [PMID 32707033]; GLMP (IntAct/BioGRID) [PMID 26186194, 28514442, 33961781].
PRKAG1 interacts with GPT (BioGRID) [PMID 31900314]; HAL (IntAct/BioGRID) [PMID 32707033]; HLA-A (IntAct) [PMID 34591642]; HNRNPL (BioGRID) [PMID 28611215]; HSP90AA1 (HPRD) [PMID 16306228]; HSPA1A (BioGRID/HPRD) [PMID 16306228, 32687490]; HSPA1B (BioGRID/HPRD) [PMID 16306228, 32687490]; HSPA7 (BioGRID) [PMID 32687490]; HSPA8 (IntAct/BioGRID) [PMID 29568061, 32687490]; IMMP1L (IntAct/BioGRID) [PMID 31617661]; IMMP2L (IntAct/BioGRID) [PMID 31617661]; INTS14 (BioGRID) [PMID 26186194]; JAZF1 (IntAct) [PMID 35016035]; KCNN4 (IntAct/HPRD) [PMID 19052260, 27092946]; KEAP1 (IntAct/BioGRID) [PMID 25416956, 32296183]; KRTAP1-1 (IntAct/BioGRID) [PMID 32296183]; KRTAP10-1 (BioGRID) [PMID 32296183]; KRTAP10-11 (IntAct/BioGRID) [PMID 32296183]; KRTAP10-3 (BioGRID) [PMID 25416956]; KRTAP10-5 (IntAct/BioGRID) [PMID 32296183]; KRTAP10-9 (BioGRID) [PMID 32296183]; KRTAP4-12 (IntAct/BioGRID) [PMID 32296183]; KRTAP4-2 (IntAct/BioGRID) [PMID 25416956]; KRTAP9-2 (IntAct/BioGRID) [PMID 32296183]; KRTAP9-8 (IntAct/BioGRID) [PMID 32296183].
PRKAG1 interacts with LAMTOR1 (BioGRID) [PMID 33961781, 34079125]; LAMTOR2 (BioGRID) [PMID 35831314]; LATS1 (DIP) [PMID 25751139]; LATS2 (DIP) [PMID 25751139]; MAD2L1 (BioGRID) [PMID 24981860]; MAP3K5 (BioGRID) [PMID 29227477]; MAST3 (IntAct/BioGRID) [PMID 25852190]; MCL1 (BioGRID) [PMID 26186194, 33961781]; MCM2 (IntAct/BioGRID) [PMID 20562859]; MEOX1 (IntAct/BioGRID) [PMID 32296183]; MEOX2 (BioGRID) [PMID 32296183]; MFSD4B (IntAct/BioGRID) [PMID 26186194, 28514442, 33961781]; MID1IP1 (BioGRID) [PMID 33961781]; MLH1 (BioGRID) [PMID 31900314]; MORC4 (BioGRID) [PMID 24981860]; MTCL2 (IntAct) [PMID 37340443]; NACA (BioGRID) [PMID 24981860]; NAPA (IntAct) [PMID 28877994]; NAPG (IntAct) [PMID 28877994]; NME3 (BioGRID) [PMID 33961781]; NMRAL1 (BioGRID) [PMID 31796584]; NR2C2 (BioGRID) [PMID 30463901]; NTRK3 (IntAct/BioGRID) [PMID 35384245]; NUBP2 (BioGRID) [PMID 24981860]; PA2G4 (IntAct/BioGRID) [PMID 20562859].
PRKAG1 interacts with PAICS (IntAct/BioGRID) [PMID 21988832]; PARS2 (BioGRID) [PMID 31900314]; PAX6 (IntAct/BioGRID) [PMID 32296183]; PGK1 (IntAct/BioGRID) [PMID 20562859]; PHGDH (IntAct) [PMID 28877994]; PHKG2 (IntAct/BioGRID) [PMID 28514442, 33961781]; PJA2 (BioGRID) [PMID 35918402]; PKHD1 (BioGRID) [PMID 31900314]; PLEKHA4 (BioGRID) [PMID 31091453]; PLEKHA7 (IntAct) [PMID 28877994]; PLEKHF2 (IntAct/BioGRID) [PMID 32296183]; POF1B (IntAct/BioGRID) [PMID 32707033]; POLR3K (BioGRID) [PMID 33961781]; PPP1CA (DIP) [PMID 25751139]; PRKAA1 (IntAct/DIP/BioGRID/HPRD) [PMID 8621713, 8663446, 10698692, 16306228, 20562859, 21232561 and 17 more]; PRKAA2 (IntAct/BioGRID/HPRD) [PMID 9224708, 10698692, 17012231, 20562859, 24981860, 25416956 and 9 more]; PRKAB1 (IntAct/DIP/BioGRID/HPRD) [PMID 8621713, 8663446, 10698692, 16306228, 18480843, 20562859 and 8 more]; PRKAB2 (IntAct/BioGRID/HPRD) [PMID 10698692, 16306228, 19616115, 20562859, 21988832, 24625528 and 8 more]; PRKAG2 (IntAct/BioGRID/HPRD) [PMID 10698692, 20562859, 31900314]; PRKDC (BioGRID) [PMID 31983282]; PRKN (BioGRID) [PMID 35256949, 35509820]; PRPF40A (IntAct) [PMID 32814053]; PTPN14 (DIP) [PMID 25751139]; PTPRB (BioGRID) [PMID 31900314]; RAC1 (BioGRID) [PMID 31871319].
PRKAG1 interacts with RECQL4 (BioGRID) [PMID 29229926]; RFESD (BioGRID) [PMID 33961781]; RHOBTB1 (BioGRID) [PMID 31871319]; RHOBTB2 (BioGRID) [PMID 31871319]; RHOF (BioGRID) [PMID 31871319]; RPN1 (IntAct) [PMID 28877994]; RPRD1B (IntAct) [PMID 28877994]; RPSA (IntAct) [PMID 28877994]; RRBP1 (IntAct) [PMID 28877994]; RSPRY1 (IntAct) [PMID 28877994]; SAFB (IntAct) [PMID 28877994]; SAGE1 (BioGRID) [PMID 31900314]; SCRIB (BioGRID) [PMID 33961781]; SDC4 (IntAct) [PMID 28877994]; SEC13 (IntAct) [PMID 28877994]; SEC23A (IntAct) [PMID 28877994]; SEC23B (IntAct) [PMID 28877994]; SEC24C (IntAct) [PMID 28877994]; SEH1L (IntAct) [PMID 28877994]; SEMA7A (IntAct) [PMID 28877994]; SEPHS1 (IntAct) [PMID 28877994]; SEPTIN2 (IntAct) [PMID 28877994]; SEPTIN7 (IntAct) [PMID 28877994]; SERPINH1 (IntAct) [PMID 28877994]; SET (IntAct) [PMID 28877994].
PRKAG1 interacts with SETD1A (IntAct) [PMID 28877994]; SF1 (IntAct) [PMID 28877994]; SFPQ (IntAct) [PMID 28877994]; SFXN5 (BioGRID) [PMID 31900314]; SGF29 (IntAct) [PMID 28877994]; SGTA (IntAct) [PMID 28877994]; SH3GL1 (IntAct) [PMID 28877994]; SH3KBP1 (IntAct) [PMID 28877994]; SHKBP1 (IntAct) [PMID 28877994]; SIPA1L3 (IntAct) [PMID 28877994]; SLBP (IntAct) [PMID 28877994]; SLC25A5 (HPRD) [PMID 16306228]; SLC2A8 (IntAct/BioGRID) [PMID 26186194, 28514442]; SMN1 (IntAct) [PMID 28877994]; SMN2 (IntAct) [PMID 28877994]; SMTN (IntAct) [PMID 28877994]; SMYD2 (IntAct/BioGRID) [PMID 24981860]; SNRNP70 (IntAct) [PMID 28877994]; SNW1 (IntAct/BioGRID) [PMID 20467437, 28877994]; SNX9 (IntAct) [PMID 28877994]; SORBS1 (IntAct) [PMID 28877994]; SORBS2 (IntAct) [PMID 28877994]; SOX13 (BioGRID) [PMID 31900314]; SPINT1 (IntAct) [PMID 28877994]; SPTAN1 (IntAct) [PMID 28877994].
PRKAG1 interacts with SPTBN1 (IntAct) [PMID 28877994]; SQSTM1 (IntAct) [PMID 28877994]; SRC (IntAct) [PMID 28877994]; SRRM2 (IntAct) [PMID 28877994]; SRRT (IntAct) [PMID 28877994]; SSR1 (IntAct) [PMID 28877994]; STIM2 (IntAct/BioGRID) [PMID 28514442, 33961781]; STK11 (BioGRID) [PMID 31983282]; STOML2 (IntAct) [PMID 28877994]; STON2 (IntAct) [PMID 28877994]; TARS1 (IntAct/BioGRID) [PMID 20562859]; TEAD1 (DIP) [PMID 25751139]; TEAD2 (DIP) [PMID 25751139]; TEAD3 (DIP) [PMID 25751139]; TEKT1 (IntAct/BioGRID) [PMID 25416956, 32296183]; TGM1 (IntAct/BioGRID) [PMID 32707033]; TLCD3A (BioGRID) [PMID 31900314]; TMCO1 (BioGRID) [PMID 31900314]; TMEM9 (BioGRID) [PMID 31900314]; TMTC3 (BioGRID) [PMID 31900314]; TMX3 (BioGRID) [PMID 31900314]; TNFAIP1 (IntAct/BioGRID) [PMID 32296183]; TP53BP2 (DIP) [PMID 25751139]; TRAK2 (BioGRID) [PMID 26186194]; TRIM11 (IntAct/BioGRID) [PMID 28514442, 33961781].
PRKAG1 interacts with TRIM67 (BioGRID) [PMID 36215168]; TUBB8 (IntAct/BioGRID) [PMID 26186194, 28514442, 33961781]; TULP3 (BioGRID) [PMID 33187986]; UBE2O (BioGRID) [PMID 31900314]; ULK1 (IntAct/DIP/BioGRID) [PMID 20562859, 21072212, 25686248]; ULK2 (IntAct) [PMID 20562859]; VCP (BioGRID) [PMID 23383273]; WBP2 (DIP) [PMID 25751139]; WWP2 (BioGRID) [PMID 25071155]; YAP1 (IntAct/DIP) [PMID 25751139]; YWHAE (DIP) [PMID 25751139]; YWHAH (DIP) [PMID 25751139]; ZNG1B (BioGRID) [PMID 24981860]; ZRANB1 (BioGRID) [PMID 33853758]; ZXDC (BioGRID) [PMID 24981860].
PRKAG1 is in a complex with ATP6V0C (CORUM) [PMID 25002183]; ATP6V0D1 (CORUM) [PMID 25002183]; ATP6V1A (CORUM) [PMID 25002183]; ATP6V1B2 (CORUM) [PMID 25002183]; AXIN1 (CORUM) [PMID 25002183]; LAMTOR1 (CORUM) [PMID 25002183]; LAMTOR2 (CORUM) [PMID 25002183]; LAMTOR3 (CORUM) [PMID 25002183]; LAMTOR4 (CORUM) [PMID 25002183]; LAMTOR5 (CORUM) [PMID 25002183]; PRKAA1 (IntAct/CORUM) [PMID 14681455, 17038425, 25002183, 25412657, 30423971]; PRKAA2 (IntAct/CORUM) [PMID 14681455, 17038425, 29657085, 30423971]; PRKAB1 (IntAct/CORUM) [PMID 14681455, 25002183, 30423971]; PRKAB2 (IntAct/CORUM) [PMID 14681455, 17038425, 25412657, 29657085, 30423971]; STK11 (CORUM) [PMID 25002183].